Phenotype: Few cafe-au-lait spots
Species: Homo sapiens
Database: Human Phenotype Ontology gene annotations
Description: The presence of two to five cafe-au-lait macules.
Identifier: HP:0007429
Parent terms: is a Cafe-au-lait spot

Genes with this phenotype in their diseases (12):
- BRAF (B-Raf proto-oncogene, serine/threonine kinase): cardiofaciocutaneous syndrome 1 (OMIM:115150, 1/1); LEOPARD syndrome 3 (OMIM:613707, 1/1)
- CDK4 (cyclin dependent kinase 4): primary autosomal recessive microcephaly 31 (OMIM:621507, 2/5)
- GNB2 (G protein subunit beta 2): neurodevelopmental disorder with hypotonia and dysmorphic facies (OMIM:619503, 1/12)
- KRAS (KRas proto-oncogene, GTPase): cardiofaciocutaneous syndrome 1 (OMIM:115150, 1/1)
- MAP2K1 (mitogen-activated protein kinase kinase 1): cardiofaciocutaneous syndrome 1 (OMIM:115150, 1/1)
- MAP2K2 (mitogen-activated protein kinase kinase 2): cardiofaciocutaneous syndrome 1 (OMIM:115150, 1/1)
- NDC1 (NDC1 transmembrane nucleoporin): neurodevelopmental disorder with achalasia, polyneuropathy, and alacrima (OMIM:621328, 1/1)
- NF1 (neurofibromin 1): neurofibromatosis type 1 (OMIM:162200, 48/56); Watson syndrome (OMIM:193520)
- RBBP8 (RB binding protein 8, endonuclease): Seckel syndrome 2 (OMIM:606744)
- RFX7 (regulatory factor X7): intellectual developmental disorder, autosomal dominant 71, with behavioral abnormalities (OMIM:620330, 1/14)
- SET (SET nuclear proto-oncogene): intellectual developmental disorder, autosomal dominant 58 (OMIM:618106, 1/5)
- TRIP13 (thyroid hormone receptor interactor 13): mosaic variegated aneuploidy syndrome 3 (OMIM:617598, 1/6)
